Gene-disease associations from all sources, text mining included, DisGeNET
Organism: Homo sapiens
Each line gives the genes, then the name.

FOLH1, SALL1 -> Middle Lobe Syndrome
APOE, DRD5, PSEN2, SNCA, PMVK -> Middle age onset
RECQL4, ESCO2 -> Midface capillary hemangioma
MGAT2, ACTL6B -> Midfrontal capillary hemangioma
DHODH -> Midgut malrotation
ZSWIM6 -> Midline central nervous system lipomas
ADGRV1 -> Midline cervical cleft
EFNB1, PTCH1, LONP1, ZSWIM6 -> Midline defect of the nose
GLI3, CD96 -> Midline facial capillary hemangioma
MLLT10 -> Midline facial cleft
ALX3, GRIP1, FRAS1, FREM2 -> Midline nasal groove
UBR1 -> Midline skin dimples over anterior/posterior fontanelles
CYP11A1 -> Midshaft hypospadias
EBM -> Migraine in children
ATP1A2 -> Migraine with Prolonged Aura
ATP1A2, CACNA1A -> Migraine with Typical Aura
ATP1A2 -> Migraine, Familial Basilar
SCN1A, SCN1A-AS1 -> Migraine, Familial Hemiplegic, 3
IL4, IL21 -> Mikulicz Disease
MCM6, MGAM, MGAM2, SLC5A10, LINC02558 -> Mild Adverse Event
ACE, HLA-A, HLA-DRB1, PCNA, RBM45 -> Mild Bronchopulmonary Dysplasia
CTSA -> Mild conductive hearing impairment
FBXL4 -> Mild dysmorphic features
DOCK8 -> Mild eczema
ACADL -> Mild expressive language delay
FGFR2 -> Mild fetal ventriculomegaly
RDH12 -> Mild hypermetropia
GTF2E2, DEAF1, NSDHL -> Mild intrauterine growth retardation
AVP -> Mild mood disorder
GNB3 -> Mild myopia
ADRB2 -> Mild persistent asthma
COL4A5 -> Mild proteinuria
RPS19 -> Mild radial hypoplasia
NEK4 -> Mild splenomegaly
CYP21A2 -> Mild steroid 21-hydroxylase deficiency
MRTFA -> Mild thrombocytopenia
KMT2B -> Mildly elevated creatine phosphokinase
FRMD7 -> Mildly reduced visual acuity
HRAS -> Milia, Multiple Eruptive
IL10 -> Milk protein allergy
